microRNA set: mir-153
Organism: Rattus norvegicus
Source: miEAA, miRBase Family precursor

microRNAs (1):
- rno-mir-153
